# Embryonal sarcoma

Organism: Homo sapiens
Source: Enrichr library Rare Diseases AutoRIF Gene Lists
Set type: genes associated with a disease
Resource: https://amp.pharm.mssm.edu/geneshot/

Genes (133):
ACTA2 ADM AFP AKT1 ALK ATM BAD BAX BCL2 BCOR BCR BRAF CASP3 CCNB1 CCND2 CD34 CD4 CD44 CD68 CD99 CDK2 CDK4 CDKN1A CDKN1B CDKN2A
CDKN2B CEACAM5 CIC CPM CTNNB1 CXCL11 CXCL12 CXCR4 DICER1 DLK1 DROSHA DUX4 EFS EGF EGFR EMD EPHA3 EPO ERBB2 ERG ETV6 EWSR1 EZH2 F9 FGFR1
FGFR4 FLI1 FOS GAN GFAP GLI1 GLI2 GLI3 GPC3 HDC HEY1 HGF HMGA2 HRAS IGF1R IGF2 IGFBP2 KIT KRAS KY LSS MAPK8 MCL1 MDM2 MEF2C
MKI67 MOS MSC MSN MTOR MYC MYCN MYF5 MYF6 MYOD1 MYOG NANOG NCOA1 NCOA2 NF1 NODAL NOTCH1 NRAS NTRK3 OAT OSCAR PAM PAX3 PAX7 PCNA
PGP PIK3CA PIP POLE POLI POR PTCH1 PTPN11 RAG2 RB1 RHO SALL4 SCT SHH SMARCB1 SMO SMS SOX2 SP1 SRC SRMS STRAP STS TCF3 TGFB1
TNF TOP2A TP53 TTPA VEGFA VIP WT1 YAP1
